Gene list: rhotekin
Organism: Homo sapiens
Source: Harmonizome dataset GeneRIF Biological Term Annotations
Set type: biological term
Association: gene-biological term associations from literature-supported statements describing functions of genes
Measurement: association by literature curation

Genes (8):
- RTKN (rhotekin)
- NFE2L2 (NFE2 like bZIP transcription factor 2)
- RHOA (ras homolog family member A)
- LIN7B (lin-7 cell polarity scaffold B)
- S100A4 (S100 calcium binding protein A4)
- BTRC (beta-transducin repeat containing E3 ubiquitin protein ligase)
- PRKD1 (protein kinase D1)
- SORBS3 (sorbin and SH3 domain containing 3)
